Organism: Homo sapiens
Source: ChEA3 tissue library, innate immunity
Content: genes co-expressed with the factor in samples of this tissue

Co-expressed genes (300):
STXBP2, PRELID1, ATP5MG, PRR13, IDH3G, PSTPIP1, PYCARD, WDR45, SUPT4H1, MSRB1, VPS25, WDR83OS, RNASEK, TSPO, BCKDK, TMEM205, LILRA2, BIN2, C19orf38, OXLD1, COPE, MRPL2, ATP5MC2, TMEM179B, NAPRT,
LST1, ZNF511, NOL12, ZBTB48, KXD1, SSR2, CA5BP1, CARS2, SULT1A4, LTBR, CD300C, DNAJB12, RGS19, GMFG, CATSPER1, STX10, DGUOK, CALML4, CNPY2, RAB5IF, VSIR, SCNM1, SH3BGRL3, ARRDC1, TOR2A,
LAT2, S100A9, HIGD2A, RPS6KB2, POLR2J, CSNK2B, RPUSD1, POLR2E, NFE2, KRTCAP2, MTX1, NEDD8, GPSM3, JTB, CSTA, RBP7, SIRPB1, SHKBP1, COX6B1, PHKG2, S100A8, HEBP2, GPBAR1, NDUFAF3, MRPL33,
NDUFB9, LTB4R, EIF3D, PPP4C, UQCRFS1, CXXC1, FAU, CARD19, SCAND1, LSM10, BABAM1, MLX, MRPL43, RNASE2, EIF6, NAA38, COMT, STYXL1, CNPY3, HAL, PSENEN, NDUFS3, PRAM1, BIN3, MDH2,
S100A12, VPS28, CMTM7, CYC1, ECH1, AGPAT2, TIMM17B, LIMD2, TXN2, C14orf119, SURF1, RPL18, MTMR14, UQCRH, POLR2G, ZYX, ICAM3, ATP6V0B, NDUFS7, SHARPIN, POLL, LAMTOR5, OPRL1, CYB561D2, DPM2,
C19orf53, BST1, ZDHHC12, CSF3R, COX5B, ARPC3, SNRPB, PSMB3, HSF1, SMIM26, SSU72, CHCHD5, TESC, EIF4EBP1, COMMD9, NOP10, GIMAP1, GTF3C5, EIF3K, ERGIC3, NAA60, B9D2, SNRPC, VNN3P, CFP,
SULT1A3, DEDD2, SIGLEC22P, YIPF3, PADI4, EIF3G, HCLS1, ARF5, MRPS11, IDH3B, ABTB1, UBA52, TMEM147, POLR1D, TSPAN32, TKT, OR52K3P, DECR1, OTUB1, C1orf162, MIEN1, TSPAN16, B3GNT8, CLIC1, DHRS7B,
CLN3, DAP, MYO1F, MAF1, RNASE3, NDUFA2, ARHGDIB, FYRD1, CDK5, RIN1, REEP4, NDUFS8, POP4, NINJ2, ALG3, OR52K2, FCN1, GSTP1, TACC3, SLC61A1, UFC1, STING1, MRPL34, ATP5PO, DOK3,
PSMB7, PNPLA2, GABARAP, SLX1B, RPP25L, RXFP2, PMF1, ETHE1, CNIH4, CD33, HAX1, MRPL55, TMEM11, NDUFA13, TRAPPC1, ATP5MF, PNKP, RP4-576H24.2, RPL29, SSNA1, MRPL16, CHCHD2, RAB27A, ANG, OXA1L,
NDUFA7, ATP5MJ, RPS13, SF3B5, USB1, SFT2D1, MRPS15, APRT, SLC39A3, POP7, CD1D, RHOG, VPS29, CTC-435M10.3, JAGN1, RAB1B, COX8A, NDUFA8, ICAM2, CD244, RPS15, FAM32A, ATP5IF1, TMEM256-PLSCR3, UBL5,
LILRA1, DXO, FXYD5, CIAO2B, PLBD1, ILK, COXFA4, ACOT8, UQCR11, PSMB4, OST4, DCTN3, VSTM1, MRPL38, TRAPPC3, AGTRAP, SLC46A2, SDHB, FHL3, RPL27, PLP2, YIF1B, MSRA, LAMTOR2, MTARC1,
HBB, TBL3, ZNF467, RPL30, RPL8, TWF2, OAZ1, ZNF524, ARL11, SSR4, TMEM208, RNF7, CORO1A, BCL2L12, MVB12A, TMEM258, NLRP12, RABGGTA, FPR1, METTL22, UQCRC1, ARPC4, NDUFA12, ARPC1B, MRPL53

Transcription factor: DNTTIP1 (deoxynucleotidyltransferase terminal interacting protein 1)
